microRNA set: Cervical neoplasms
Species: Homo sapiens
Database: miEAA, MNDR precursor

microRNAs (24):
- hsa-mir-1180
- hsa-mir-1236
- hsa-mir-1247
- hsa-mir-1287
- hsa-mir-15b
- hsa-mir-16-1
- hsa-mir-214
- hsa-mir-218-1
- hsa-mir-218-2
- hsa-mir-34a
- hsa-mir-511
- hsa-mir-545
- hsa-mir-582
- hsa-mir-589
- hsa-mir-600
- hsa-mir-611
- hsa-mir-619
- hsa-mir-627
- hsa-mir-635
- hsa-mir-641
- hsa-mir-654
- hsa-mir-662
- hsa-mir-769
- hsa-mir-935
